apparent mineralocorticoid excess syndrome
Rattus norvegicus, Alliance of Genome Resources disease annotations

A steroid inherited metabolic disorder characterized by decreased conversion of biologically active cortisol to inactive cortisone resulting in low aldosterone levels, metabolic alkalosis, hypernatremia, hypokalemia and early-onset severe hypertension that has material basis in homozygous or compound heterozygous mutation in the HSD11B2 gene on chromosome 16.

Identifier: DOID:4367
Synonyms: 11-beta-hydroxysteroid dehydrogenase deficiency type 2; AME; AME1; apparent mineralocorticoid excess; cortisol 11-beta-ketoreductase deficiency; HSD11B2-RELATED CONDITION
Parent terms: is a steroid inherited metabolic disorder; is a syndrome; is a adrenal gland hyperfunction
Evidence codes: IEA electronic annotation

Associated genes (1):
- Hsd11b2 (hydroxysteroid 11-beta dehydrogenase 2): implicated via orthology, IEA based on HSD11B2 (Hsa)
